POLE2 (Homo sapiens): relations recorded in curated interaction databases

POLE2 interacts with AGFG1 (IntAct/BioGRID) [PMID 25416956]; ARL4C (IntAct/BioGRID) [PMID 28514442, 33961781]; BAIAP2L2 (BioGRID) [PMID 32296183]; BMERB1 (IntAct/BioGRID) [PMID 28514442, 33961781]; C6orf141 (IntAct/BioGRID) [PMID 28514442, 33961781]; CCNF (BioGRID) [PMID 36114006]; CD79B (IntAct/BioGRID) [PMID 28514442, 33961781]; CYP4F12 (IntAct/BioGRID) [PMID 28514442, 33961781]; DNAJC7 (IntAct/BioGRID) [PMID 28514442, 33957083, 33961781]; EEF1A1 (IntAct/BioGRID/HPRD) [PMID 16169070]; EEF1AKMT3 (BioGRID) [PMID 33961781]; ERG28 (IntAct/BioGRID/HPRD) [PMID 16169070]; EXOSC4 (IntAct/BioGRID) [PMID 32296183]; HNRNPCL2 (BioGRID) [PMID 33961781]; KAT5 (IntAct/BioGRID/HPRD) [PMID 16169070]; KLK11 (IntAct/BioGRID) [PMID 26186194, 28514442]; KLK5 (IntAct/BioGRID) [PMID 26186194, 28514442, 33961781]; LGALS7 (IntAct/BioGRID) [PMID 28514442, 33961781]; LGALS7B (IntAct/BioGRID) [PMID 28514442, 33961781]; LRRC46 (IntAct/BioGRID) [PMID 26186194, 28514442, 33961781]; MAPRE1 (IntAct/BioGRID) [PMID 25416956, 32296183]; MTMR4 (BioGRID) [PMID 28675297]; NXF1 (BioGRID) [PMID 22658674]; PCGF1 (BioGRID) [PMID 26687479]; PEX19 (BioGRID) [PMID 26344197].
POLE2 interacts with PKM (IntAct/BioGRID) [PMID 25416956]; PLEKHA4 (BioGRID) [PMID 31091453]; POLA1 (BioGRID) [PMID 35831314]; POLD4 (BioGRID) [PMID 21705323]; POLE (IntAct/BioGRID) [PMID 10801849, 21705323, 22939629, 26186194, 26344197, 27235625 and 4 more]; POLE3 (IntAct/BioGRID/HPRD) [PMID 10801849, 21705323, 28514442, 33961781]; POLE4 (IntAct/BioGRID/HPRD) [PMID 10801849, 28514442, 33961781]; RAD17 (BioGRID) [PMID 14500819]; REL (IntAct/BioGRID) [PMID 25416956]; RPL28 (IntAct/BioGRID) [PMID 28514442]; SAP18 (BioGRID/HPRD) [PMID 11872158]; SNX21 (IntAct/BioGRID) [PMID 28514442, 33961781]; SORBS3 (IntAct/BioGRID) [PMID 32296183]; SPINT2 (BioGRID) [PMID 26186194]; TACSTD2 (BioGRID) [PMID 33961781]; TBX15 (IntAct/BioGRID) [PMID 25416956]; TENT5A (IntAct/BioGRID) [PMID 28514442, 33961781]; TFAP4 (BioGRID) [PMID 19505873]; TIPARP (BioGRID) [PMID 35439318]; TLE1 (IntAct/BioGRID/HPRD) [PMID 16169070]; TRIM27 (IntAct/BioGRID) [PMID 25416956, 31515488, 32296183]; TTC9C (BioGRID) [PMID 33961781]; TULP2 (BioGRID) [PMID 33961781]; UBQLN2 (IntAct/BioGRID) [PMID 32296183]; ZBED1 (IntAct/BioGRID) [PMID 32296183].
POLE2 interacts with ZBTB21 (IntAct/BioGRID) [PMID 28514442]; ZNF620 (IntAct/BioGRID) [PMID 32296183]; ZUP1 (BioGRID) [PMID 29576527].
POLE2 is affected by tetra-mu3-sulfido-tetrairon (IntAct) [PMID 12806123, 14681455, 33051204].
POLE2 is in a complex with LIG1 (CORUM) [PMID 9563011]; PCNA (CORUM) [PMID 9114436, 9563011, 11968016]; POLA1 (CORUM) [PMID 9114436, 9563011, 11968016]; POLA2 (CORUM) [PMID 9114436, 9563011, 11968016]; POLD1 (CORUM) [PMID 9114436, 9563011, 11968016]; POLD2 (CORUM) [PMID 9114436, 9563011, 11968016]; POLD3 (CORUM) [PMID 9114436, 9563011, 11968016]; POLD4 (CORUM) [PMID 9114436, 9563011, 11968016]; POLE (IntAct/CORUM) [PMID 9114436, 9563011, 11968016, 12806123, 14681455, 33051204]; POLE3 (IntAct/CORUM) [PMID 9114436, 9563011, 11968016, 12806123, 14681455, 33051204]; POLE4 (IntAct/CORUM) [PMID 9114436, 9563011, 11968016, 12806123, 14681455, 33051204]; PRIM1 (CORUM) [PMID 9114436, 9563011, 11968016]; PRIM2 (CORUM) [PMID 9114436, 9563011, 11968016]; RFC1 (CORUM) [PMID 9114436, 9563011, 11968016]; RPA1 (CORUM) [PMID 9114436, 11968016]; TOP1 (CORUM) [PMID 9114436, 11968016]; TOP2A (CORUM) [PMID 9114436, 11968016].